# Cancer stem cell, Endometrium

Organism: Homo sapiens
Source: CellMarker 2.0
Tissue: Endometrium
Condition: normal

Marker genes (2):
- CD44 (CD44 molecule (IN blood group)): experiment (PMID 26608413)
- PROM1 (prominin 1): reported as CD133; experiment (PMID 26608413)

Papers: Immunohistochemical expression of cancer stem cell related markers CD44 and CD133 in endometrial cancer. Pathology, research and practice 2015 (PMID 26608413)
